MASP1
Homo sapiens, Harmonizome dataset Pathway Commons Protein-Protein Interactions

mannan-binding lectin serine peptidase 1 (C4/C2 activating component of Ra-reactive factor). This gene encodes a serine protease that functions as a component of the lectin pathway of complement activation. The complement pathway plays an essential role in the innate and adaptive immune response. The encoded protein is synthesized as a zymogen and is activated when it complexes with the pathogen recognition molecules of lectin pathway, the mannose-binding lectin and the ficolins. This protein is not directly involved in complement activation but may play a role as an amplifier of complement activation by cleaving complement C2 or by activating another complement serine protease, MASP-2. The encoded protein is also able to cleave fibrinogen and factor XIII and may may be involved in coagulation. A splice variant of this gene which lacks the serine protease domain functions as an inhibitor of the complement pathway. Alternate splicing results in multiple transcript variants.[provided by RefSeq, Apr 2010] (NCBI Entrez Gene Database, 5648)

Link: http://www.ncbi.nlm.nih.gov/gene/5648
Set type: interacting protein
Association: protein-protein associations from low-throughput or high-throughput protein-protein interaction data
Measurement: association by data aggregation

Genes (134):
A2M, AAK1, ACTBL2, AIFM1, ANXA2, AP1B1, AP1M2, AP2A1, AP2A2, AP2B1, AP2M1, AP2S1, ARAF, ATP2B4, B2M, BCR, C2, C3, C4A, C4B, CACNA1C, CACNA1D, CACNA2D2, CACNB2, CACNB3,
CANX, CCNH, CDC37, CDH1, CDH3, CDK11A, CDK11B, CDK19, CDK4, CDK7, CDK9, CHUK, CLK3, CTNNB1, CTNND1, CTTN, CUL3, DDR1, DDX17, DDX5, DNAJA1, DNAJB11, EGFR, EIF2AK2, EIF3B,
EPS15, EPS15L1, ERBB2, ERBB3, ERCC2, ERCC3, ERCC5, ERRFI1, FCHO2, FCN1, FCN2, FCN3, GADD45A, GNAI1, GNAI2, GRB2, GRB7, GSK3B, GTF2H1, GTF2H2, GTF2H3, GTF2H4, GTF2H5, H2AX, HLA-A,
HLA-B, HNRNPA2B1, HNRNPH2, HSP90AA1, HSP90AB1, HSPA5, IKBKG, MAPK6, MAPK8IP2, MASP2, MBL2, MEA1, MNAT1, MRPS14, MRPS17, MRPS23, MRPS27, MRPS28, NCK2, NECAP2, NUDT21, NUMB, PDCD6IP, PHLDA1, PIK3CA,
PIK3CB, PIK3R1, PIK3R2, PIK3R3, POTEKP, PTCD3, RAE1, RAF1, REPS1, RPS2, RPS6KA1, RPS6KA3, RPS6KA4, RPS6KA6, S100A10, SERPING1, SHC1, SHC2, SLC24A1, SLC24A2, SLC24A3, SLC24A4, SLC24A5, SLC8A1, SLC8A2,
SLC8A3, SQSTM1, SSR1, TUBA1A, TUBA4A, TUFM, UBASH3B, UFD1, YWHAQ
